# LARP4 K562

Organism: Homo sapiens
Source: ENCODE eCLIP, as collected in the RBP Gene Set Collection v1.0
Content: genes whose RNA carries reproducible eCLIP peaks of the protein in the named cell line

Bound RNAs (230):
AHNAK, ALAS2, ALDOA, ANAPC11, ANP32E, AP3D1, APOC1, APRT, ARF5, ARL15, ARL6IP1, ARPC1B, ASNS, ATP1A1, ATP5F1B, ATP5F1E, ATP5IF1, ATP5MC2, ATP5MC3, ATP5MG, B3GALT1-AS1, BAG6, BLVRB, BSG, BST2,
C22orf39, CALM2, CALU, CBFA2T3, CD63, CFL1, CHCHD2, CKB, CLIC1, CNBP, COL18A1, COPE, COX5B, COX6A1, COX6B1, COX6C, COX7A2, COX7B, COX7C, COX8A, CPED1, CYBA, DDAH2, DDIT4, DDOST,
DNAH14, DSCR4, DTL, DYNC1H1, ECI1, EEF1B2, EEF1E1, EEF1E1-BLOC1S5, EEF1G, EIF1, EMD, EML2, ENO1, EPCAM, EPIC1, ERH, ERP29, FAM178B, FBL, FSCN3, FUS, GANAB, GAR1, GDF15, GNB2,
GSTP1, H1-2, HBA1, HBA2, HBE1, HBG1, HBG2, HBM, HBZ, HERC2P3, HIRA, HK1, HMGCS1, HNRNPA0, HOOK2, HSP90AA1, HSPB1, ICAM5, IFITM1, IPO7, JPT2, KCNJ6, KIFC1, LDHB, LINC00534,
LINC01606, LINC01610, LINC02476, LRPPRC, MAGOH, MAMDC4, MCM7, MDH2, MGC4859, MGST3, MIR142HG, MIR3667HG, MON2, MORF4L1, MPP1, MT1X, MT2A, MYADM, MYL6, NCAPG2, NDUFA1, NDUFA13, NDUFA5, NDUFB9, NDUFS5,
NDUFS6, NMU, OAZ1, OCIAD1, PABPC1, PCF11, PCGF3-AS1, PDHA1, PDIA3, PFDN5, PFDN6, PFN1, PHPT1, PIAS4, PKM, PKP3, PPP2CB, PRDX1, PRDX2, PRPF19, PSAP, PSMA4, PSMA7, PSMB1, PTTG1,
RAC3, RACK1, RPL10, RPL11, RPL13, RPL18, RPL23, RPL24, RPL27, RPL27A, RPL29, RPL30, RPL34, RPL35A, RPL36, RPL37A, RPL39, RPL4, RPL41, RPL6, RPL8, RPL9, RPLP2, RPS12, RPS14,
RPS16, RPS17, RPS19, RPS20, RPS21, RPS23, RPS24, RPS27A, RPS28, RPS29, RPS3, RPS5, RPS6, RPS9, SDF2L1, SEC61G, SELENOH, SERF2, SLC25A37, SLC39A7, SMYD3, SNHG29, SNHG32, SNRNP70, SNRPA,
SNRPB, SNRPD1, SNRPD2, SNRPF, SOD1, SRRM2, SRSF11, SRSF5, SSR4, STXBP5, SYCP2L, TAF15, TKT, TMED9, TMEM258, TMX2, TOMM7, TOP2A, TRAP1, TTC3, TUBA1B, TUBA1C, TUBB4B, TXNIP, UQCR11,
UQCRH, UQCRQ, VEGFA, XIST, ZNF428
